MSaapaapap
Caenorhabditis elegans, Alliance of Genome Resources curated wild-type expression

embryonic cell

Identifier: WBbt:0006639
Parent terms: is a apoptotic cell; is a embryonic cell

Genes expressed here (2):
- egl-18 (Putative transcription factor egl-18): (Nematoda Life Stage, in situ reporter) PMID:11532911
- elt-6 (Transcription factor elt-6): (Nematoda Life Stage, in situ reporter) PMID:11532911
